Organism: Arabidopsis thaliana
Source: Gene Ontology annotations
Aspect: biological process
Evidence codes: IEA electronic annotation

Genes annotated directly (1):
- AT4G24880 (snurportin-1 protein): involved in, IEA

GO term: snRNA import into nucleus
The directed movement of snRNA, small nuclear ribonucleic acid into the nucleus.
Identifier: GO:0061015
Parent terms: is a RNA import into nucleus; is a snRNA transport
